Organism: Homo sapiens
Source: ChEA3 tissue library, hematopoietic
Content: genes co-expressed with the factor in samples of this tissue

Co-expressed genes (299):
RP11-1394O16.1, RPLP0P1, RP11-214O14.1, RARRES2P3, RP11-365D23.4, DYNLL1P1, ABC14-864958H18.2, OR8T1P, B3GNT8, ADAT3, RP11-253M7.3, ZNF695, LINC03124, AC074338.4, C1GALT1P1, UNC119B, SLC25A15P3, RP11-365O16.1, PARP4P3, RP11-382B18.3, ZNF473, AC013439.4, ANGPTL7, MECR, ZNF268,
ATP8A2, TCEAL5, RP11-463C14.1, CDCP1, AC012066.1, AC083760.1, RPL17P40, RP11-316J7.4, KRT8P40, RP3-399J4.4, RP3-455H14.1, TROAP, RPL23AP23, ZUP1, LACTB2, ODAD2, ROPN1B, DNAJC11, SPTBN5, CBY3, KCNA2, RBP5, RP11-977G19.10, C10orf143, KLHL31,
CFAP46, RAF1, HAUS6P1, RGS3, ADIPOR2, LCT, COX7CP1, ANAPC10, MOSPD3, TCF15, RP3-425P12.4, ZSWIM8, LRSAM1, MMEL1, SUCLG1, RAB2B, DENR, SNAP47, LIN54, POLR1E, BTK, RP11-477L16.2, PSMC6, CHRFAM7A, SMIM24,
NEK1, RP11-316E14.2, DGKD, CTD-2331H12.5, HPRT1P2, AF196972.10, TRADD, HMOX2, AC004158.1, MRPS22, SETP1, DUXAP9, ARPC1A, PCBD1, PLPP7, C8orf82, ART3, CATSPER4, OR52P1, KHDRBS3, SOD1P3, DYRK2, PPIP5K2, DTNBP1, NT5DC3,
MRPL22, AC112229.1, SINHCAF, CUL2, TMED10, RP1-302G2.5, CTLA4, MFAP2, RBMX2P1, ORC1, SKIC3, LARP4B, PPIH, LIN37, SIGIRR, LAGE3, BAHD1, AC007386.3, SPAST, RAB40AL, RP3-393P12.1, TMEM191B, COX20, AC005336.4, MRPS18CP6,
JADE2, CERS2, CASP6, AC005042.2, RP11-18B3.2, ATP6V0A4, RPL32P33, ISCA2, ZNF358, AP1G2, RPS6P12, SLC26A5, TRMT61B, DMAC2L, PGRMC1, DUXAP3, JMJD4, MTMR6, HUWE1, PDCD6IPP1, NOLC1, BCAP31P2, ANKRD6, SNX5, DDX18,
PRXL2B, FIGN, HRAS, FAAP100, USP26, ZNF491, CISD1, MTIF2, ZNF579, RUBCN, KRT8P39, HMGB3P14, PTK2, MSRA, MRPL38, CDC45, CH17-260O16.1, STOX1, PDK2, MOB4, RP11-2P2.1, FOXL2, ROPN1, WDR53, SNAPC5,
DYNLT5, DDX49, RPS12P27, ZNF282, RP5-862P8.2, FNTAP2, PDE2A, CPNE7, NSMAF, RP11-747H7.1, RIPK2, C20orf96, MR1, FAM50B, AC004556.1, BNIP3P5, SLC12A2, AC139103.1, PRKRIP1, KCNC4, SORBS3, HSD17B10, ETF1, TEX29, GOLGA8K,
C3orf38, CTD-2509G16.1, TARBP2, ETHE1, BAALC, GLMN, RP11-527L4.9, RP11-359I18.1, OMD, RORC, NENF, TAS2R31, SCOC, MTF2, OR2A20P, TBCCD1, GTPBP10, DGUOK, AKT1S1, AC087163.3, NUDT13, LDLRAD2, CHUK, RP11-344A7.1, KIAA0825,
CDK3, FBXL5, BAGE5, MTHFS, HSPE1-MOB4, FRG1FP, TLE3, TMEM9B, RP11-1084J3.1, MEGF11, BSX, RP11-57C19.6, RP3-495O10.1, PGAP2, AC093899.3, RP11-561C5.1, RHOQP1, OR11H4, MMAA, ACOT2, PARD6B, DECR2, GPN3, PRKXP1, ATAD3A,
RCN1P2, CNPY2, POLR3H, COA6, COPS4, SLC25A24P2, SEMA4G, PAFAH1B3, RPP25, GOLGA6L7, SMYD3, LRRC77P, RPLP0P7, AP000350.6, GPR173, APEX2, FSIP1, HMGN4, RP11-109N23.5, CEP20, DNA2, SNRPD1, RASGEF1A, IL6RP1, FAM171B,
RP11-19N8.2, SET, PDE1A, TTL, RP11-23J9.7, TARDBPP1, SETP2, NUDT9, ASB9, FAM30C, TIMCC, RP11-503I22.2, ERLN, TMEM126A, GMPR2, MRPS25, TCERG1, ATRAID, ACTG1P1, CD34, MIB1, ENTR1P1, WDR89, THUMPD3P1

Transcription factor: LHX6 (LIM homeobox 6)
